Organism: Homo sapiens
Source: ChEA3 tissue library, fibroblast
Content: genes co-expressed with the factor in samples of this tissue

Co-expressed genes (300):
HOXA9, HOXA11, SNAP25, IGF1, NBEA, PCSK1N, MYT1L, SHOX2, RARB, GRM5, BCL2L1, GPRIN3, TSHZ1, KIDINS220, HLF, SBF2, MAB21L1, RUFY3, RRAGD, PIK3R1, TWIST1, PLEKHH3, CYFIP2, DHRS3, CNTN1,
SNAP91, PRSS12, MAP3K10, CSRNP3, KIF5C, REV3L, PPARGC1A, LIN7A, CRY2, FBXL21P, CEP85L, GRIA2, TTBK1, DUSP26, DDX24, KBTBD11, SYP, NCAM2, TMOD2, THRA, DUSP8, ABCD2, DCLK1, SRGAP3, ENPP5,
HOXA13, SCRT1, KIFAP3, KRTAP5-2, FAM13C, ADGRB2, ATP6V0E2, ZC3H6, DLX2, DCLK2, DTX3, APBB1, NCOA1, HS6ST3, BRINP1, SLC8A1, TXLNB, PTGR3, SMARCC2, PITPNM1, HERC1, SYT11, SMARCA2, RGPD5, UBC,
INSYN1, CBX6, NBL1, PDE4DIP, NRSN1, BRINP2, SELENOP, SIM1, STMN4, LNX1, RIMBP2, NSG2, EFNA3, RCAN2, ATP6V1G2, TRIM9, TMEM100, SUSD4, APC, FBXW7, HAND2, FOXK1, SYNE1, DLX1, SLC4A10,
ZBTB4, RNF150, KIAA0513, ATP6V0A1, CAMK4, CFI, ATXN1, TCF4, ADGRB3, RAPGEF4, SCAMP5, LRP3, FAT3, MARCKS, GRIA1, ATP6V1B2, CLASP2, PPM1L, HR, DST, APLP1, MAPT, COX6A1, DPYSL5, SCD5,
DNAJC6, THSD7A, TMEM229B, NCAM1, ANGPTL1, KMT2C, PDZRN3, R3HDM2P1, DNM3, INPP5A, CPNE4, LRP1B, PODXL2, HSPA4L, HOXD10, SPAG6, DGKB, COL25A1, BMERB1, TAFA2, MTCL3, OLFM3, MATR3, ATF4, SLC23A2,
DYNC1I1, SULF2, BRINP3, ALKBH5, STXBP6, ZNF385D, GPNMB, TSHZ2, GRIA3, SMIM10L2B, SECISBP2L, DOCK3, SBF1, CLCN4, TMEM38A, MAPRE2, RNF157, PBX1, ASH1L, PEG10, ATPAF1, MAPK8IP2, ATRNL1, MLLT6, LUM,
MYCBP2, PSD, GASK1B, KRTAP5-1, PPFIA2, MAP2, IRF2BP1, ITM2A, PTEN, FRRS1L, AMBN, TAX1BP1, STAC2, SIAH3, CNTFR, RNF187, TPD52L1, ASTN1, GTPBP1, MGAT4C, ASCL5, AC012078.2, IRX5, TUB, ARHGAP20,
DICER1, PHYHIPL, CDS2, FAIM2, CA11, CPEB4, XPR1, CALM3, SLIT2, ZBTB37, TRIL, MORN5, SYT1, PTPN13, RAB3A, INPP4B, ARHGEF4, FAM171A2, CDK5R2, MGA, CPLX1, RORA, RABEP1, BBC3, LMTK3,
SLAIN1, RPP25, MYH15, SLC8A3, MEF2C, ABCA5, NAP1L2, BLTP1, OSR2, COL21A1, BRD2, CNTN5, USP33, BRSK1, PPP1R37, EXOC4, TET2, RRM2B, PGF, BIRC6, BMF, FKBP8, ZFAT, THRAP3, SLC22A17,
CBX7, KIFC2, FOXO6, MECP2, SPHKAP, RNF220, CFAP263, EGF, ZDHHC11B, ZFR, MOXD1, DDR2, LNPEP, HLA-B, EVI5L, NAV3, ENHO, LAMA4, FTO, GUCY1A2, KIF1A, MKX, VAV3, RANBP3L, MICU3,
CSNK1A1, ZNF274, ROBO1, ACSS1, MIA3, TMEM45A, OXCT1, HOXD11, RALGAPA1, NRXN2, TLE2, RAB11FIP2, HEATR5B, KIF3A, TMEM65, WRNIP1, ACO2, HOXC11, GABRE, SCML1, KCNJ4, LMTK2, ANK2, GPC5, TBX3

Transcription factor: HOXA10 (homeobox A10)
